Kinase: PSKH1 (protein serine kinase H1)
Species: Homo sapiens
Database: KEA3, GTEx.coexp library
Content: genes co-expressed with the kinase across GTEx samples

Co-expressed genes (300):
AAR2, ABCC1, ABCD1, ABHD4, ACTL6A, ACTN1, ADH5, AHCY, AKAP1, AKT1, ALG1, ALG12, ALG3, ALG5, ANKRD53, ANTXR2, ANXA4, AP3M1, AP4M1, ARFGAP3, ARPIN, ARSA, ARSD, ASTE1, ATL3,
ATRAID, B3GALT4, BAHD1, BCAT2, BET1L, BTBD7, BTD, C14orf119, C1GALT1C1L, C6orf89, C8orf88, CACFD1, CBY1, CCDC71, CCNYL1, CD151, CHCHD5, CHID1, CHPF2, CHRAC1, CHTF8, CIB1, CLPTM1L, CNOT11, COG8,
COMMD4, COPB2, CORO1B, CTDSP1, CTDSP2, CTNS, CYP20A1, DAG1, DALRD3, DAP, DCAF10, DCP1B, DDOST, DENND2B, DERL2, DHRSX, DNAJB12, DNAJC1, DNAJC14, DNAJC3, DNPEP, DOLK, DORIP1, DYNC2I2, DYNLT1,
ECE1, EEF1AKMT3, EEF1D, EIF2B4, EIF3B, ELAC1, ELMOD2, ENKD1, ERGIC1, ERGIC3, FAM114A2, FAM234A, FBXL12, FHIP1B, FOXP4, GALNT2, GANAB, GLB1, GLG1, GOLGA1, GOLGA5, GORASP1, GORASP2, GPAA1, H2AJ,
HDLBP, HMG20B, HNRNPUL1, HOMEZ, HPS6, HS1BP3, IFT70A, IFT70B, ILK, INO80E, IPO4, IPO8, IRAK1BP1, JADE3, JMJD8, KANK2, KCNMB1, KDELR1, KIAA2013, KRTCAP2, LAPTM4A, LMAN2, LMOD1, LOXL1-AS1, LPP,
LRP10, LRP5, LRRC59, LTBR, LYRM4-AS1, MAF1, MANBAL, MINDY1, MLEC, MTFR1, MTHFSD, MTMR12, MTX1, MUL1, MYL6, MYL9, MYO1C, NAGLU, NCSTN, NIBAN1, NOSIP, NSMCE1, NUDT16L2P, OGFOD2, ORAI3,
OS9, PACSIN2, PALLD, PARN, PARVA, PCNX3, PCSK7, PDXDC1, PGAP6, PHETA1, PHETA2, PIGM, PIGO, PIGT, PIGV, PIWIL4, POFUT1, PPP1R12C, PRDX4, PRKAB1, PROSER3, PSMD6, PSMD9, PTTG1IP, QSOX1,
RANBP3, RAVER1, RBPMS, RER1, REST, REXO2, RFT1, RGP1, RIC8A, RNF214, RNF216, RNF26, RNPEPL1, RPL36AL, RPN2, RRBP1, RTRAF, SCMH1, SCYL1, SDF4, SDK1, SEC61A1, SEC63, SELENOS, SERPINB6,
SETD1B, SF3B4, SIDT2, SIL1, SIVA1, SIX5, SLC25A35, SLC35D2, SLC38A10, SLC38A9, SLC39A13, SLC39A7, SLC4A2, SLC9D1, SMIM7, SND1, SNX17, SNX19, SPAG4, SPECC1L, SRC, SRF, SRPRA, SSNA1, SSR2,
STAM2, STK16, SURF4, SWT1, SYDE1, SYDE2, SZRD1, TBP, TEAD2, TES, TEX261, TEX264, TGFB1I1, THG1L, THOC5, TIMM10B, TLN1, TM9SF1, TM9SF2, TMBIM4, TMCO4, TMED2, TMEM115, TMEM120A, TMEM187,
TMEM214, TMEM248, TMEM97, TNRC18, TOE1, TOM1L1, TOR1AIP1, TRAPPC3, TRIM28, TRIM39, TRIOBP, TSSC4, TTC23, TUSC1, TXLNA, UBE2J2, UNC119B, UNC45A, UNC50, VANGL1, VCL, VIRMA, VMAC, VPS37C, VPS51,
WASF2, WDR1, WIZ, WWC2-AS2, YIF1A, YIPF2, YIPF3, ZBTB39, ZBTB42, ZC3H10, ZC3H4, ZDHHC12, ZDHHC4, ZFPL1, ZNF20, ZNF384, ZNF396, ZNF503, ZNF572, ZNF69, ZNF763, ZNF85, ZNHIT2, ZSCAN2, ZSCAN29
